nuclear pore transmembrane ring
Dictyostelium discoideum, Gene Ontology annotations

A subcomplex of the nuclear pore complex (NPC) that spans the nuclear membrane and anchors the NPC to the nuclear envelope. In S. cerevisiae, the transmembrane ring is composed of Pom152p, Pom34p, and Ndc1p. In vertebrates, it is composed of Gp210, Ndc1, and Pom121. Components are arranged in 8-fold symmetrical 'spokes' around the central transport channel. A single 'spoke', can be isolated and is sometime referred to as the Ndc1 complex.

Identifier: GO:0070762
Synonyms: NDC1 complex; NDC1 subcomplex
Parent terms: is a nuclear protein-containing complex; part of nuclear pore
Aspect: cellular component
Evidence codes: IDA direct assay

Genes annotated directly (1):
- nup210 (nucleoporin 210): located in, IDA PMID:35159217
